Organism: Xenopus tropicalis
Source: Gene Ontology annotations
Aspect: cellular component
Evidence codes: IBA biological aspect of ancestor

Genes annotated directly (3):
- rraga (Ras-related GTP binding A): part of, IBA
- rragc (Ras related GTP binding C): part of, IBA
- rragd (Ras related GTP binding D): part of, IBA

GO term: Gtr1-Gtr2 GTPase complex
A heterodimer GTPase complex. In S. cerevisiae, this complex contains Gtr1p and Gtr2p proteins.
Identifier: GO:1990131
Parent terms: is a GTPase complex
